# extrinsic component of cytoplasmic side of plasma membrane (GO:0031234)

Organism: Mus musculus
Source: miEAA, GO Annotations indirect mature

microRNAs (115):
- mmu-let-7b-5p
- mmu-miR-10a-5p
- mmu-miR-10b-5p
- mmu-miR-1187
- mmu-miR-1192
- mmu-miR-1198-5p
- mmu-miR-1199-5p
- mmu-miR-124-3p
- mmu-miR-125a-5p
- mmu-miR-125b-2-3p
- mmu-miR-1264-3p
- mmu-miR-126a-3p
- mmu-miR-126a-5p
- mmu-miR-129-1-3p
- mmu-miR-129-2-3p
- mmu-miR-129-5p
- mmu-miR-1298-5p
- mmu-miR-133a-3p
- mmu-miR-136-5p
- mmu-miR-143-3p
- mmu-miR-144-3p
- mmu-miR-145a-5p
- mmu-miR-146a-3p
- mmu-miR-146a-5p
- mmu-miR-149-5p
- mmu-miR-150-5p
- mmu-miR-155-5p
- mmu-miR-15a-5p
- mmu-miR-17-5p
- mmu-miR-181a-5p
- mmu-miR-181b-1-3p
- mmu-miR-181b-5p
- mmu-miR-181c-5p
- mmu-miR-181d-5p
- mmu-miR-185-5p
- mmu-miR-1896
- mmu-miR-1927
- mmu-miR-1933-3p
- mmu-miR-1943-5p
- mmu-miR-1953
- mmu-miR-19b-3p
- mmu-miR-1b-5p
- mmu-miR-203-3p
- mmu-miR-22-5p
- mmu-miR-223-3p
- mmu-miR-224-5p
- mmu-miR-23a-3p
- mmu-miR-24-3p
- mmu-miR-26a-5p
- mmu-miR-27b-3p
- mmu-miR-290a-5p
- mmu-miR-292a-5p
- mmu-miR-297a-5p
- mmu-miR-297b-5p
- mmu-miR-297c-5p
- mmu-miR-298-5p
- mmu-miR-301b-3p
- mmu-miR-3064-5p
- mmu-miR-3065-5p
- mmu-miR-3067-5p
- mmu-miR-3079-5p
- mmu-miR-3082-5p
- mmu-miR-3085-3p
- mmu-miR-3093-5p
- mmu-miR-3098-5p
- mmu-miR-30e-5p
- mmu-miR-31-5p
- mmu-miR-324-3p
- mmu-miR-329-3p
- mmu-miR-339-5p
- mmu-miR-340-5p
- mmu-miR-342-3p
- mmu-miR-3473a
- mmu-miR-3473c
- mmu-miR-34b-5p
- mmu-miR-362-3p
- mmu-miR-362-5p
- mmu-miR-375-3p
- mmu-miR-384-3p
- mmu-miR-425-5p
- mmu-miR-433-3p
- mmu-miR-465a-5p
- mmu-miR-465b-5p
- mmu-miR-465c-5p
- mmu-miR-466a-5p
- mmu-miR-466d-5p
- mmu-miR-466e-5p
- mmu-miR-466i-5p
- mmu-miR-466k
- mmu-miR-466l-5p
- mmu-miR-466n-5p
- mmu-miR-466p-5p
- mmu-miR-489-3p
- mmu-miR-495-3p
- mmu-miR-5107-5p
- mmu-miR-511-3p
- mmu-miR-541-5p
- mmu-miR-592-5p
- mmu-miR-664-3p
- mmu-miR-665-3p
- mmu-miR-669a-3-3p
- mmu-miR-669a-3p
- mmu-miR-669c-5p
- mmu-miR-669n
- mmu-miR-669o-3p
- mmu-miR-686
- mmu-miR-706
- mmu-miR-709
- mmu-miR-758-3p
- mmu-miR-7b-5p
- mmu-miR-877-5p
- mmu-miR-878-5p
- mmu-miR-882
- mmu-miR-883b-5p
- mmu-miR-9-5p
